Kdsr
Mus musculus, miEAA, miRTarBase mature

microRNAs (4):
mmu-miR-5125, mmu-miR-129-5p, mmu-miR-3110-5p, mmu-miR-1892
